Relations of Homo sapiens ZMIZ1 in curated interaction databases, through Pathway Commons

ZMIZ1 interacts with AGRN (BioGRID) [PMID 29872149]; AR (BioGRID/HPRD) [PMID 14609956, 16862223]; BCLAF1 (BioGRID) [PMID 26522984]; BRCA1 (BioGRID) [PMID 26522984]; CACHD1 (IntAct/HPRD) [PMID 12421765]; CCR7 (BioGRID) [PMID 26522984]; CNTNAP2 (IntAct/BioGRID/HPRD) [PMID 12421765]; CTNNB1 (BioGRID) [PMID 26522984]; ETS1 (BioGRID) [PMID 26522984]; ETV4 (IntAct/BioGRID) [PMID 35140242]; HDAC1 (BioGRID) [PMID 34709266]; HNRNPD (BioGRID) [PMID 26318153]; HNRNPL (BioGRID) [PMID 28611215]; KDM1A (BioGRID) [PMID 34709266]; MAML1 (BioGRID) [PMID 26522984]; NANOG (BioGRID) [PMID 26687479]; NFATC3 (BioGRID) [PMID 26522984]; NOTCH1 (BioGRID) [PMID 26522984]; NUP35 (BioGRID) [PMID 32344865]; PHF21A (BioGRID) [PMID 34709266]; PIAS3 (BioGRID) [PMID 20159969]; PPP1CA (IntAct/BioGRID) [PMID 25593058, 29669786]; PTBP1 (BioGRID) [PMID 34508303]; RBPJ (BioGRID) [PMID 26522984]; RIGI (BioGRID) [PMID 32513696].
ZMIZ1 interacts with SATB1 (BioGRID) [PMID 26522984]; SETD4 (BioGRID) [PMID 26344197]; SIRT1 (BioGRID) [PMID 26522984]; SMAD3 (BioGRID) [PMID 16777850]; SMAD4 (BioGRID) [PMID 16777850]; SP7 (IntAct/BioGRID) [PMID 35140242]; TBC1D4 (IntAct/HPRD) [PMID 12421765, 14681467]; TBR1 (IntAct/BioGRID) [PMID 35140242]; TCF7 (BioGRID) [PMID 26522984]; TLE3 (BioGRID) [PMID 37689310]; TP53 (BioGRID) [PMID 17584785]; TRIM25 (BioGRID) [PMID 29117863]; TRIM28 (BioGRID) [PMID 26522984]; TRIM67 (BioGRID) [PMID 36215168]; VIRMA (BioGRID) [PMID 29507755]; ZEB1 (BioGRID) [PMID 26522984].